GO term: xyloglucan biosynthetic process
Species: Arabidopsis thaliana
Database: Gene Ontology annotations
Description: The chemical reactions and pathways resulting in the formation of xyloglucan, the cross-linking glycan composed of (1->4)-beta-D glucan backbone substituted at regular intervals with beta-D-xylosyl-(1->6) residues, which is present in the primary cell wall of most higher plants.
Identifier: GO:0009969
Synonyms: xyloglucan anabolism; xyloglucan biosynthesis; xyloglucan formation; xyloglucan synthesis
Parent terms: is a glucan biosynthetic process; is a xyloglucan metabolic process
Aspect: biological process
Evidence codes: IBA biological aspect of ancestor; IDA direct assay; IGI genetic interaction; IMP mutant phenotype

Genes annotated directly (7):
- GT18 (glycosyltransferase 18): acts upstream of or within, IMP PMID:22474179 | involved in, IBA
- AT5G20950 (Glycosyl hydrolase family protein): acts upstream of or within, IMP PMID:27956490
- XXT3 (Galactosyl transferase GMA12/MNN10 family protein): involved in, IGI with XXT4, XXT5 PMID:36856333; IBA
- AT5G04885 (Glycosyl hydrolase family protein): acts upstream of or within, IMP PMID:27956490
- MUR3 (Exostosin family protein): acts upstream of or within, IMP PMID:12481058
- FT1 (fucosyltransferase 1): acts upstream of or within, IDA PMID:10373113 | involved in, IBA
- RHD1 (NAD(P)-binding Rossmann-fold superfamily protein): acts upstream of or within, IMP PMID:16500990

Genes annotated directly: involved in, IBA (11):
FUT9, FUT3, FUT7, XXT4, FUT8, FUT10, FUT5, FUT4, FUT6, FUT2, XXT5
